KETANSERIN
Homo sapiens, DGIdb

Targets (20):
- ADRA1A (adrenoceptor alpha 1A): inhibitor; GuideToPharmacology
- ADRA1B (adrenoceptor alpha 1B): inhibitor; GuideToPharmacology
- ADRA1D (adrenoceptor alpha 1D): inhibitor; GuideToPharmacology
- CYP2C19 (cytochrome P450 family 2 subfamily C member 19): DTC
- CYP2C9 (cytochrome P450 family 2 subfamily C member 9): DTC
- DRD1 (dopamine receptor D1): inhibitor; DTC, GuideToPharmacology
- DRD5 (dopamine receptor D5): inhibitor; GuideToPharmacology
- EHMT2 (euchromatic histone lysine methyltransferase 2): DTC
- HPGD (15-hydroxyprostaglandin dehydrogenase): DTC
- HSPA4 (heat shock protein family A (Hsp70) member 4): NCI
- HTR1A (5-hydroxytryptamine receptor 1A): inhibitor; GuideToPharmacology
- HTR1B (5-hydroxytryptamine receptor 1B): inhibitor; GuideToPharmacology
- HTR1D (5-hydroxytryptamine receptor 1D): inhibitor; GuideToPharmacology
- HTR2A (5-hydroxytryptamine receptor 2A): inhibitor; GuideToPharmacology, NCI
- HTR2B (5-hydroxytryptamine receptor 2B): inhibitor; GuideToPharmacology
- HTR2C (5-hydroxytryptamine receptor 2C): inhibitor; GuideToPharmacology
- HTR5A (5-hydroxytryptamine receptor 5A): inhibitor; GuideToPharmacology
- HTR7 (5-hydroxytryptamine receptor 7): inhibitor; DTC, GuideToPharmacology
- SLC18A1 (solute carrier family 18 member A1): inhibitor; GuideToPharmacology
- SLC18A2 (solute carrier family 18 member A2): inhibitor; GuideToPharmacology
